Organism: Homo sapiens
Source: Harmonizome dataset HMDB Metabolites of Enzymes
Set type: metabolite
Association: protein-metabolite associations by manual literature curation
Measurement: association by literature curation

Genes (34):
APOA1, APOA4, APOA5, APOB, APOC3, APOE, CD36, CEL, CES1, CETP, CPT1A, CPT1B, CPT2, DGAT1, DGAT2, LIPA, LIPC, LIPE, LIPF, LIPG, LPL, MGLL, MOGAT1, MOGAT2, MOGAT3,
MTTP, P4HB, PLB1, PNLIP, PNLIPRP1, PNLIPRP2, PNPLA3, PNPLA4, SLC27A1

Gene set: TG(22:2(13Z,16Z)/o-18:0/22:5(7Z,10Z,13Z,16Z,19Z))
Link: http://www.hmdb.ca/metabolites/HMDB54638
